# actin filament organization (GO:0007015)

Organism: Drosophila melanogaster
Source: FlyEnrichr library GO Biological Process GeneRIF Predicted zscore
Set type: genes predicted for the term from their co-expression with genes already linked to it

Genes (29):
- Cep135 (Centrosomal protein 135kDa)
- Ino80 (INO80 complex subunit)
- sd (scalloped)
- kuz (kuzbanian)
- Dg (Dystroglycan)
- PolQ (DNA polymerase theta)
- fra (frazzled)
- Tollo (tollo)
- RtGEF (Rho-type guanine nucleotide exchange factor)
- spen (split ends)
- Src42A (Src oncogene at 42A)
- kto (kohtalo)
- Kdm2 (Lysine demethylase 2)
- Patronin (patronin)
- jumu (jumeau)
- robo2 (roundabout 2)
- pod1 (pod1 coronin)
- XNP (XNP)
- robo1 (roundabout 1)
- Wnt5 (Wnt oncogene analog 5)
- PDZ-GEF (PDZ domain-containing guanine nucleotide exchange factor)
- Map205 (Microtubule-associated protein 205)
- enok (enoki mushroom)
- kug (kugelei)
- ana1 (anastral spindle 1)
- Trl (Trithorax-like)
- cmet (CENP-meta)
- Smurf (SMAD specific E3 ubiquitin protein ligase)
- unc-5 (unc-5)
